Organism: Rattus norvegicus
Source: Alliance of Genome Resources disease annotations
Evidence codes: IEA electronic annotation

Associated genes (2):
- Abcb1a (ATP binding cassette subfamily B member 1A): implicated via orthology, IEA based on ABCB1 (Hsa)
- Abcb1b (ATP-binding cassette, sub-family B member 1B): implicated via orthology, IEA based on ABCB1 (Hsa)

Disease: inflammatory bowel disease 13
An inflammatory bowel disease that has material basis in variation in the ABCB1 gene on chromosome 7q21.1.
Identifier: DOID:0110893
Synonyms: ABCB1-RELATED CONDITION; IBD13
Parent terms: is a monogenic disease; is a inflammatory bowel disease
